# F-9775A biosynthetic process

Organism: Aspergillus nidulans FGSC A4
Source: Gene Ontology annotations
Aspect: biological process
Evidence codes: IMP mutant phenotype

The chemical reactions and pathways resulting in the formation of F-9775A.

Genes annotated directly (2):
- orsA: acts upstream of or within, IMP PMID:19448638; IMP PMID:20174687
- orsB: acts upstream of or within, IMP PMID:20174687

Identifier: GO:1900611
Synonyms: F-9775A anabolism; F-9775A biosynthesis; F-9775A formation; F-9775A synthesis
Parent terms: is a polyketide biosynthetic process; is a phenol-containing compound biosynthetic process
